Compound: clozapine
Species: Homo sapiens
Database: DSigDB
Evidence: approved drug, PubChem bioassay activity

Targets (47):
- RGS4 (regulator of G protein signaling 4)
- KCNH2 (potassium voltage-gated channel subfamily H member 2): IC50 0.19055 uM; IC50 0.191 uM; IC50 0.32 uM; IC50 0.32359 uM
- DRD4 (dopamine receptor D4): Ki 0.01 uM; Ki 0.013 uM; Ki 0.016 uM; Ki 0.017 uM
- CYP2C9 (cytochrome P450 family 2 subfamily C member 9)
- HTR1D (5-hydroxytryptamine receptor 1D)
- AR (androgen receptor): AR Potency (uM) 28.7255 uM
- HTR1B (5-hydroxytryptamine receptor 1B)
- HRH4 (histamine receptor H4): Kd 0.0119 uM; Kd 0.0145 uM; Kd 0.0209 uM; Kd 0.0702 uM
- CHRM2 (cholinergic receptor muscarinic 2): IC50 0.476 uM
- CHRM5 (cholinergic receptor muscarinic 5): IC50 0.013 uM
- HRH2 (histamine receptor H2): IC50 3.61 uM
- HTR2A (5-hydroxytryptamine receptor 2A): Ki 0.004 uM; IC50 0.0042 uM; Ki 0.00484 uM; Ki 0.0063 uM
- CYP1A2 (cytochrome P450 family 1 subfamily A member 2)
- CHRM3 (cholinergic receptor muscarinic 3): IC50 0.078 uM
- ADORA3 (adenosine A3 receptor): IC50 0.156 uM
- ADRA2C (adrenoceptor alpha 2C): Ki 0.0029 uM; IC50 0.00788 uM
- HTR2C (5-hydroxytryptamine receptor 2C): Ki 0.00288 uM; IC50 0.00604 uM; Ki 0.00933 uM; Ki 0.01047 uM
- DRD3 (dopamine receptor D3): Ki 0.088 uM; Ki 0.2 uM; Ki 0.24 uM; Ki 0.242 uM
- HTR1F (5-hydroxytryptamine receptor 1F)
- CHRM4 (cholinergic receptor muscarinic 4): IC50 0.045 uM
- DRD5 (dopamine receptor D5): Ki 0.198 uM
- HTR1E (5-hydroxytryptamine receptor 1E)
- PPARG (peroxisome proliferator activated receptor gamma)
- HTR1A (5-hydroxytryptamine receptor 1A): Ki 0.00638 uM; Ki 0.101 uM; Ki 0.14 uM; Ki 0.143 uM
- SLC6A4 (solute carrier family 6 member 4): IC50 0.546 uM; Ki 3.9 uM
- HTR5A (5-hydroxytryptamine receptor 5A): Ki 1.0 uM
- HTR6 (5-hydroxytryptamine receptor 6): Ki 0.004 uM; Ki 0.00603 uM; Ki 0.0095 uM; Ki 0.011 uM
- CYP3A4 (cytochrome P450 family 3 subfamily A member 4)
- POLI (DNA polymerase iota): Potency 79.4328 uM
- ADRA2B (adrenoceptor alpha 2B): IC50 0.023 uM
- TDP1 (tyrosyl-DNA phosphodiesterase 1): Potency 16.3601 uM; Potency 18.8375 uM; Potency 23.715 uM
- CYP2C19 (cytochrome P450 family 2 subfamily C member 19)
- HTR2B (5-hydroxytryptamine receptor 2B): IC50 0.011 uM
- NR3C1 (nuclear receptor subfamily 3 group C member 1)
- TLR3 (toll like receptor 3)
- ADRA2A (adrenoceptor alpha 2A): Ki 0.024 uM; IC50 0.09 uM; Ki 0.185 uM
- HTR7 (5-hydroxytryptamine receptor 7): Ki 0.00589 uM; Ki 0.018 uM; Ki 0.04 uM; Ki 0.048 uM
- DRD1 (dopamine receptor D1): Ki 0.0075 uM; Ki 0.02138 uM; Ki 0.089 uM; IC50 0.107 uM
- MAPT (microtubule associated protein tau)
- DRD2 (dopamine receptor D2): Ki 0.00711 uM; IC50 0.009 uM; Ki 0.028 uM; Ki 0.041 uM
- SLC6A2 (solute carrier family 6 member 2): IC50 1.47 uM
- ADRA1D (adrenoceptor alpha 1D): IC50 0.035 uM
- HRH1 (histamine receptor H1): Ki 0.0011 uM; Ki 0.0018 uM; Ki 0.00238 uM; IC50 0.00491 uM
- CHRM1 (cholinergic receptor muscarinic 1): Ki 0.0018 uM; IC50 0.0094 uM; IC50 0.01 uM
- HRH3 (histamine receptor H3): Ki 0.631 uM
- HTR3A (5-hydroxytryptamine receptor 3A): Ki 0.18621 uM
- CBX1 (chromobox 1): Potency 79.4328 uM
